# (-)-Indolactam V

Organism: Homo sapiens
Source: Probes & Drugs

Targets (12):
- PRKCZ (protein kinase C zeta): cellular pActivity 6.88
- PRKD3 (protein kinase D3): cellular pActivity 6.88
- PRKCB (protein kinase C beta): biochemical pActivity 6.86
- RASGRP1 (RAS guanyl releasing protein 1): biochemical pActivity 8.6
- PRKCH (protein kinase C eta): biochemical pActivity 8.26
- PRKCD (protein kinase C delta): biochemical pActivity 7.96
- PRKCA (protein kinase C alpha): biochemical pActivity 6.9; cellular pActivity 7.96
- PRKCE (protein kinase C epsilon): biochemical pActivity 8.11
- PRKCG (protein kinase C gamma): biochemical pActivity 6.86
- PRKCQ (protein kinase C theta): biochemical pActivity 8.06
- PRKCI (protein kinase C iota): cellular pActivity 6.88
- PRKD1 (protein kinase D1): cellular pActivity 6.88
